# phosphoric diester hydrolase activity

Organism: Homo sapiens
Source: miEAA, miRPathDB GO Molecular function mature

microRNAs (8):
hsa-miR-1245b-5p, hsa-miR-1-5p, hsa-miR-5590-5p, hsa-miR-4776-3p, hsa-miR-203a-3p, hsa-miR-3142, hsa-miR-371a-3p, hsa-miR-200c-3p
